# negative regulation of endothelial cell differentiation

Organism: Danio rerio
Source: Gene Ontology annotations
Aspect: biological process
Evidence codes: IMP mutant phenotype

Any process that stops, prevents, or reduces the frequency, rate or extent of endothelial cell differentiation.

Genes annotated directly (1):
- krit1 (KRIT1 ankyrin repeat containing): acts upstream of or within, IMP PMID:17531218

Identifier: GO:0045602
Synonyms: down regulation of endothelial cell differentiation; down-regulation of endothelial cell differentiation; downregulation of endothelial cell differentiation
Parent terms: is a negative regulation of epithelial cell differentiation; is a regulation of endothelial cell differentiation
Regulates: negatively regulates endothelial cell differentiation
